cellular respiration (GO:0045333)
Caenorhabditis elegans, WormEnrichr library GO Biological Process AutoRIF Predicted zscore

Set type: genes predicted for the term from their co-expression with genes already linked to it

Genes (200):
egl-2, shn-1, H10E21.5, nhr-88, F33G12.6, unc-2, ckr-2, unc-80, sea-2, mef-2, madd-2, Y64G10A.7, ncx-2, cdk-14, unc-53, nsy-1, ptl-1, R04E5.8, F28C1.3, lit-1, K05F1.6, ctn-1, dmsr-1, jph-1, cnb-1,
ndrr-2, unc-73, tpa-1, scd-1, hlh-30, pef-1, gpb-1, zfp-1, nhr-3, nlg-1, frm-5.1, F28E10.1, exc-7, lin-59, syd-1, unc-103, ptp-3, fbxl-1, tmc-1, unc-9, dmd-7, sma-9, gfrl-1, slo-1, unc-10,
feh-1, inx-1, mpz-1, acy-1, let-756, mdt-15, rsbp-1, F21D12.3, jnk-1, tom-1, olrn-1, unc-43, saeg-1, sup-37, pitp-1, ilcr-1, F11D5.1, rga-6, zfh-2, kin-29, C17H11.6, ccb-1, egl-8, kin-2, plx-2,
pes-4, F26F12.3, klp-4, sem-4, F57A8.1, lev-10, clip-1, nep-11, nhr-46, daf-19, K02A6.3, tax-6, miz-1, T28D6.4, rbf-1, F43B10.1, fmil-1, bam-2, hrpa-2, ldb-1, unc-41, aat-5, kin-1, ZC190.4, egl-15,
toca-1, svh-5, aex-3, bug-1, lron-3, frm-7, dyc-1, soc-2, gbb-1, pqn-62, T13H5.1, unc-13, T12A7.2, dpy-23, nhr-45, hif-1, F10E7.9, dgk-1, unc-49, rgs-6, myrf-2, xbx-5, unc-36, Y54G2A.26, egl-19,
rig-3, camt-1, Y43F8C.3, dmd-6, pry-1, nhr-1, tag-278, spv-1, nrx-1, kin-20, ptp-1, atgp-1, zag-1, hpk-1, mml-1, lgc-39, T14B1.1, jmjd-3.1, attf-4, F54E4.3, unc-7, daf-3, W06H8.6, unc-51, daf-4,
nhr-4, ist-1, lin-17, sipa-1, DH11.5, F32B5.7, abts-3, vhp-1, unc-14, egl-44, hlb-1, frm-3, pde-4, nhr-19, nhr-40, grk-1, egl-30, K09F5.6, dlk-1, C11E4.6, snf-11, F53A10.2, dep-1, qui-1, daf-5,
plc-1, dys-1, unc-70, unc-1, lin-14, gpcp-1, gar-3, ctbp-1, toe-4, kpc-1, nep-21, lec-3, unc-79, nep-26, ftt-2, M02E1.1, unc-83, sup-12, T19C3.4, ZC443.3, F32B5.6, cpna-5, rei-2, uig-1, hda-4
